NR4A2 (nuclear receptor subfamily 4 group A member 2)
Homo sapiens, ChEA3 tissue library, osteoblast

Content: genes co-expressed with the factor in samples of this tissue

Co-expressed genes (300):
NR4A3 ZC3H12C NR4A1 CSTP1 MUC5AC RP11-131M6.3 HMGB3P7 AC004074.4 EIF4A1P3 RP11-435O11.5 RP11-96C23.12 GOT2P1 TRBV5-4 RPS27P27 PRLH RPL23AP91 CARS1P2 TUBB1P1 SPX CAPNS1P1 FAAH MTND3P16 RP11-166N6.1 CACNA2D3 KRT18P49
RORB RP11-549B18.3 CST2 DNM1P24 PDE7B OR51I1 RP11-65B7.2 FCGR1CP SETD6P1 RP11-217F16.1 AC105402.2 BCL3 KCTD12 RPL22P18 RPS3AP30 HPD FAM90A15 CEBPE CTBP2P5 RP11-551G24.2 PDE4D KRT14 AC005102.1 RPSAP66 RP11-655M14.14
CHMP1B RPS27P22 RP11-223J6.1 RSL24D1P2 RPS15AP27 RPS3AP23 WFDC10A LINC03041 CTD-2562G15.2 RP4-725K1.1 CICP23 XCL1 RPS4XP19 MTAPP2 RP1-15D7.1 RANBP9 NXT1P1 DHX9P1 AC020550.7 ITPRIP GPRC5D RP5-1052M9.1 RP3-347M6.2 CBX3P2 ITGB7
SLC30A1 RP4-791K14.2 CXCL16 OR7E155P GABRB2 PLD5 SHISAL1 PI16 C1GALT1P2 RP3-455J7.3 ZFP91 HLA-DOB CHODL EGR3 TMEM50A PRSS50 SEMA3F CTB-16J4.1 AC087350.1 STK24 BMERB1 SYT1 NDFIP1P1 GAPDHP72 UBE2CP4
MUPP RP11-613F22.6 CA6 IRF1 RP11-266L9.3 UGT1A4 DUTP1 GPRC5A RP11-19P22.10 RP13-766D20.1 BIRC3 SDAD1P2 CDC42EP2 ZMYND15 TMEM71 OLFML1 ICE2P1 RP11-1042B17.4 ADIRF IFNA11P LCMT1 LRRC73 C5 GPR119 MAP3K8
SIX6 SLC12A1 ESRRAP2 MTND4P15 RP1-93L7.4 RP11-511B7.1 RP11-622A1.1 RP11-960H2.2 SDC4P TRBV6-5 AC092170.1 RP11-140K17.2 CRISPLD2 PBX1 LRP5 PPP1R2P10 KLRF1 RPTN SCML2P2 RP13-644M16.5 HMGB3P17 ZSWIM6 THPO RP11-140C5.3 MISP
SDHDP6 RPL36AP35 CH507-236L23.5 SLC25A6P4 LHFPL2 ACTN3 SAV1 MEDAG KLF9 RBP5 RPL29P28 RP11-545M17.2 RP11-815I22.1 ZIC1 RP11-781E19.1 MDFIC TRGV1 SCML1 RP11-548N1.1 MYLIP INPP1 ATP5MGP6 SH3GL2 RPL7AP25 HMGB3P20
RP11-1K3.1 QPCT SSX4 SSX4B NQO1 SNIP1 CTXN2 SUMO2P3 NOD1 RP11-111E14.2 RP11-96C23.11 UGT1A6 FLG IL18RAP CSGALNACT1 RP4-612C19.2 PTCHD3P3 CMKLR1 RP11-214K3.5 RP11-274E7.1 MFF CRIP3 CDK5RAP2 PDPR ATP5PBP2
ADD3 GRIK3 RP11-266L9.6 RP1-261G23.4 AF228730.8 PLA2G4A CH17-78J1.1 MID1 SH2D4A GABRR3 NAB1 DRGX RPL9P2 RPSAP2 TRABD2B CYP1B1 KRTAP3-1 RP3-388M5.8 NUB1 RP11-129G17.2 SIK2 TSC22D1 AC006153.3 NGEF CNTNAP2
RP11-804F13.2 CCR7 RP11-177A2.5 RSL24D1P4 TNS4 TEX36 RP3-425C14.6 LMX1B RP11-637O19.3 RP3-389A20.5 CPT1A SLC9A5 LIPC TM4SF1 PRKD3 RP5-882O7.1 TRBV7-3 OR10AE1P FOXQ1 SPTLC3 BMS1P3 IGF1 EGFR EDN3 DPRXP5
PPTC7 PITPNB RBMS1 ABCC1 ARHGAP17 ALX3 WBP11P1 TNFAIP8 ADAM15 DUTP6 MTCO3P16 ERAP1 CABYRP1 PHF11 FAM197Y9 BDKRB1 DNAJA1P5 SQOR MTCO3P2 UBL4B SH3D19 HNRNPH2 RP11-427P5.3 AC130360.7 FCN2
RP11-335G20.7 CRYZP1 AC112198.1 TAFA4 WDR48 PRRX1 RPSAP10 IL18R1 MOXD1 OR5B1P DUXAP4 STMN1P2 KIAA1217 CTSLP4 ANKRD29 RLIMP2 NAGA RASSF8 KLHL13 OR7E36P KAT5 PAQR5 TBC1D15 PRDX1P1 AP000936.5
